Organism: Saccharomyces cerevisiae S288C
Source: Gene Ontology annotations
Aspect: molecular function
Evidence codes: IBA biological aspect of ancestor; IDA direct assay; IEA electronic annotation; IGI genetic interaction

Genes annotated directly (4):
- DPB2 (DNA polymerase epsilon noncatalytic subunit): contributes to, IDA PMID:16369485
- DPB3 (DNA polymerase epsilon noncatalytic subunit): contributes to, IDA PMID:16369485; IGI with DPB4 PMID:21124948
- DPB4 (DNA polymerase epsilon noncatalytic subunit): contributes to, IDA PMID:16369485; IGI with DPB3 PMID:21124948
- POL30 (proliferating cell nuclear antigen): enables, IDA PMID:18635534; IDA PMID:2902631; IDA PMID:9343398; IEA; 1 more

Complexes and other annotated entities (1):
- PCNA homotrimer: enables, IDA PMID:18635534

GO term: DNA polymerase processivity factor activity
An enzyme regulator activity that increases the processivity of polymerization by DNA polymerase, by allowing the polymerase to move rapidly along DNA while remaining topologically bound to it.
Identifier: GO:0030337
Synonyms: processivity clamp
Parent terms: is a enzyme activator activity
